phosphate ion transport
Homo sapiens, Harmonizome dataset GO Biological Process Annotations 2015

The directed movement of phosphate into, out of or within a cell, or between cells, by means of some agent such as a transporter or pore. (Gene Ontology, GO_0006817)

Link: http://amigo.geneontology.org/amigo/term/GO:0006817
Set type: biological process

Genes (14):
- ADAMTS8 (ADAM metallopeptidase with thrombospondin type 1 motif 8)
- ANKH (ANKH inorganic pyrophosphate transport regulator)
- IP6K2 (inositol hexakisphosphate kinase 2)
- SLC17A1 (solute carrier family 17 member 1)
- SLC17A2 (solute carrier family 17 member 2)
- SLC17A3 (solute carrier family 17 member 3)
- SLC17A4 (solute carrier family 17 member 4)
- SLC17A7 (solute carrier family 17 member 7)
- SLC20A1 (solute carrier family 20 member 1)
- SLC20A2 (solute carrier family 20 member 2)
- SLC25A3 (solute carrier family 25 member 3)
- SLC34A1 (solute carrier family 34 member 1)
- SLC34A2 (solute carrier family 34 member 2)
- SLC34A3 (solute carrier family 34 member 3)
